GO term: monoatomic anion channel activity
Species: Macaca mulatta
Database: Gene Ontology annotations
Description: Enables the energy-independent facilitated diffusion of a monoatomic anion through a transmembrane aqueous pore or channel.
Identifier: GO:0005253
Parent terms: is a monoatomic ion channel activity; is a monoatomic anion transmembrane transporter activity
Child terms with annotated genes: volume-sensitive anion channel activity (9); chloride channel activity (70); voltage-gated monoatomic anion channel activity (17); fluoride channel activity (1); ligand-gated monoatomic anion channel activity (42)
Aspect: molecular function
Evidence codes: IEA electronic annotation

Genes annotated directly (1):
- LRRC8A (leucine rich repeat containing 8 VRAC subunit A): contributes to, IEA

Genes annotated directly: enables, IEA (5):
- MCOLN1 (mucolipin TRP cation channel 1)
- MCOLN3 (mucolipin TRP cation channel 3)
- PANX1 (pannexin 1)
- SLC1A1 (solute carrier family 1 member 1)
- SLC26A7 (solute carrier family 26 member 7)

Further genes annotated to more specific terms (80):
- OCA2 (OCA2 melanosomal transmembrane protein)
- CLCN3 (chloride voltage-gated channel 3)
- GABRQ (gamma-aminobutyric acid type A receptor subunit theta)
- GLRA2 (glycine receptor alpha 2)
- GABRA3 (gamma-aminobutyric acid type A receptor subunit alpha3)
- GABRE (gamma-aminobutyric acid type A receptor subunit epsilon)
- BEST4 (bestrophin 4)
- CLCA2 (chloride channel accessory 2)
- LRRC8E (leucine rich repeat containing 8 VRAC subunit E)
- CLCN2 (chloride voltage-gated channel 2)
- SLC26A9 (solute carrier family 26 member 9)
- GABRR3 (gamma-aminobutyric acid type A receptor subunit rho3)
- CLCN4 (chloride voltage-gated channel 4)
- CLIC6 (chloride intracellular channel 6)
- CLIC3 (chloride intracellular channel 3)
- VDAC3 (voltage dependent anion channel 3)
- CLCN7 (chloride voltage-gated channel 7)
- VDAC1 (voltage dependent anion channel 1)
- CLCNKB (chloride voltage-gated channel Kb)
- CLCA4 (chloride channel accessory 4)
- CLCC1 (chloride channel CLIC like 1)
- LRRC8C (leucine rich repeat containing 8 VRAC subunit C)
- GABRA5 (gamma-aminobutyric acid type A receptor subunit alpha5)
- CHGB (chromogranin B)
- GLRB (glycine receptor beta)
- SLC26A8 (solute carrier family 26 member 8)
- BEST1 (bestrophin 1)
- ANO8 (anoctamin 8)
- GABRD (gamma-aminobutyric acid type A receptor subunit delta)
- ANO4 (anoctamin 4)
- CLCN1 (chloride voltage-gated channel 1)
- VDAC2 (voltage dependent anion channel 2)
- BEST3 (bestrophin 3)
- TMEM87A (transmembrane protein 87A)
- CLCN6 (chloride voltage-gated channel 6)
- LOC100425888
- GABRB3 (gamma-aminobutyric acid type A receptor subunit beta3)
- GABRP (gamma-aminobutyric acid type A receptor subunit pi)
- GLRA1 (glycine receptor alpha 1)
- MFSD8 (major facilitator superfamily domain containing 8)
- SLC26A11 (solute carrier family 26 member 11)
- GLRA4 (glycine receptor alpha 4)
- BEST2 (bestrophin 2)
- SLC17A7 (solute carrier family 17 member 7)
- GABRB1 (gamma-aminobutyric acid type A receptor subunit beta1)
- GPR89A (G protein-coupled receptor 89A)
- SLC17A3 (solute carrier family 17 member 3)
- PACC1 (proton activated chloride channel 1)
- GABRR1 (gamma-aminobutyric acid type A receptor subunit rho1)
- SLC1A4 (solute carrier family 1 member 4)
- ANO5 (anoctamin 5)
- CLIC1 (chloride intracellular channel 1)
- AQP6 (aquaporin 6)
- LOC715292 (calcium-activated chloride channel regulator 1-like)
- P2RX5 (purinergic receptor P2X 5)
- GABRG2 (gamma-aminobutyric acid type A receptor subunit gamma2)
- TMC4 (transmembrane channel like 4)
- CFTR (CF transmembrane conductance regulator)
- TTYH3 (tweety family member 3)
- ANO3 (anoctamin 3)
- ANO7 (anoctamin 7)
- ANO6 (anoctamin 6)
- TTYH1 (tweety family member 1)
- CLIC2 (chloride intracellular channel 2)
- CLCN5 (chloride voltage-gated channel 5)
- CLIC4 (chloride intracellular channel 4)
- ANO10 (anoctamin 10)
- TTYH2 (tweety family member 2)
- GLRA3 (glycine receptor alpha 3)
- GABRB2 (gamma-aminobutyric acid type A receptor subunit beta2)
- ANO1 (anoctamin 1)
- GABRA2 (gamma-aminobutyric acid type A receptor subunit alpha2)
- GABRA1 (gamma-aminobutyric acid type A receptor subunit alpha1)
- LOC703259
- VWF (von Willebrand factor)
- CLCA1 (chloride channel accessory 1)
- LRRC8B (leucine rich repeat containing 8 VRAC subunit B)
- BSND (barttin CLCNK type accessory subunit beta)
- LRRC8D (leucine rich repeat containing 8 VRAC subunit D)
- GABRR2 (gamma-aminobutyric acid type A receptor subunit rho2)
